Disease: Menke-Hennekam syndrome
Species: Homo sapiens
Database: GenCC gene-disease validity submissions
Identifier: MONDO:0020774

Genes (1):
- CREBBP (CREB binding lysine acetyltransferase): supportive (autosomal dominant, Orphanet) PMID:27311832
